Relations of Homo sapiens NEDD4L in MSigDB transcription factor motif sets, through Pathway Commons

NEDD4L has its expression controlled by GATA4; HMGA1; JUN; LEF1; MYOD1; MYOG; PAX4; PBX1; REPIN1; STAT5A; STAT6; TCF3; ZEB1.